Pathway: RhoA signaling pathway
Species: Mus musculus
Database: NCI-Nature Pathway Interaction Database, Enrichment Map gene sets
Note: members projected from human orthologs

Genes (44):
- Diaph1 (diaphanous related formin 1)
- Pkn2 (protein kinase N2)
- Vcl (vinculin)
- Cdkn1b (cyclin dependent kinase inhibitor 1B)
- Mapk8 (mitogen-activated protein kinase 8)
- Pten (phosphatase and tensin homolog)
- Mrtfa (myocardin related transcription factor A)
- Myl2 (myosin, light polypeptide 2, regulatory, cardiac, slow)
- Slc9a1 (solute carrier family 9 (sodium/hydrogen exchanger), member 1)
- Scai (suppressor of cancer cell invasion)
- Tln1 (talin 1)
- Limk1 (LIM domain kinase 1)
- Pip5k1b (phosphatidylinositol-4-phosphate 5-kinase, type 1 beta)
- Rhoa (ras homolog family member A)
- Mapk12 (mitogen-activated protein kinase 12)
- Map2k4 (mitogen-activated protein kinase kinase 4)
- Pip5k1c (phosphatidylinositol-4-phosphate 5-kinase, type 1 gamma)
- Atf2 (activating transcription factor 2)
- Pip5k1a (phosphatidylinositol-4-phosphate 5-kinase, type 1 alpha)
- Cit (citron)
- Rdx (radixin)
- Slc9a3 (solute carrier family 9 (sodium/hydrogen exchanger), member 3)
- Prkcz (protein kinase C, zeta)
- Jun (Jun proto-oncogene, AP-1 transcription factor subunit)
- Pld2 (phospholipase D2)
- Sh3gl2 (SH3-domain GRB2-like 2)
- Rock1 (Rho-associated coiled-coil containing protein kinase 1)
- Pard6a (par-6 family cell polarity regulator alpha)
- Msn (moesin)
- Ppp1r12a (protein phosphatase 1, regulatory subunit 12A)
- Pkn1 (protein kinase N1)
- Ccn1 (cellular communication network factor 1)
- Ezr (ezrin)
- Fos (Fos proto-oncogene, AP-1 transcription factor subunit)
- Srf (serum response factor)
- Itgb1 (integrin beta 1 (fibronectin receptor beta))
- F2rl2 (coagulation factor II thrombin receptor like 2)
- Map2k6 (mitogen-activated protein kinase kinase 6)
- Map2k3 (mitogen-activated protein kinase kinase 3)
- Pld1 (phospholipase D1)
- Limk2 (LIM domain kinase 2)
- Acta1 (actin alpha 1, skeletal muscle)
- Cfl1 (cofilin 1, non-muscle)
- Rock2 (Rho-associated coiled-coil containing protein kinase 2)
